# Nonorganic Psychosis

Organism: Homo sapiens
Source: Harmonizome dataset DisGeNET Gene-Disease Associations
Set type: disease
Association: gene-disease associations curated from genetic association studies
Measurement: genetic association by data aggregation from genome-wide association and other genetic association studies

Genes (368):
PRKCA, APOBEC3A, RGS4, S100B, KCNH7, ACTBL2, RETN, SLC1A1, EBPL, SLC27A5, NAXE, DRD1, ZFP57, GRIN2A, GHR, NDE1, STAT1, SOD2, THOP1, SAT1, MED12, UBE2K, GRM3, IL6, FOS,
CARTPT, CHRNA6, TGIF1, SHBG, PCDH11X, TNF, KALRN, SLC22A3, UBE3A, TSNAX, SPEN, CCL11, WAS, WDHD1, IL1A, RELN, HLA-E, NRXN1, RTN4R, YWHAE, DLX1, ZGLP1, GRM5, ALAS2, VCAM1,
TBX4, ERBB4, IGF1, ST3GAL1, KRAS, PPARG, NRGN, BCHE, GAD1, ARFGEF1, CLINT1, ARSB, IL2RA, MTHFR, DRD4, PAFAH1B1, LGALS3, SMUG1, MECP2, IGF2, GCH1, RTN3, OLIG2, CLDN5, PVALB,
MSMB, LRRTM1, FHL5, IL33, KIDINS220, CNR1, CCK, KMO, C9orf72, DTNBP1, OPN1SW, CHRM3, IL1B, TOMM40, PYCR1, SMC2, ATP2A2, TBX1, GNB1L, IL18, NOTCH2, HTR2A, SELENBP1, PRL, ZNF804A,
SCLY, ELK3, SF3B1, PDGFRB, FGF9, SMS, EEF1A2, MAPT, SERPINE1, POMC, FEZ1, CRHR1, DGCR8, PRCP, TNRC6A, FTL, MAOA, NR1I2, TARDBP, CCRL2, FGFR3, GSTM5, SEPHS1, LEP, GPR52,
PCNT, PRNP, GABRA1, CYP2D6, GABRB2, BMAL1, TBCA, MT-ND4, ZSCAN31, GRN, APOE, FKBP5, TH, GLUL, TWNK, GCG, NR3C1, MCPH1, NQO2, GABRG3, E2F1, PGPEP1, TET2, PLA2G6, ANK3,
DRP2, BAG1, SLC6A9, GAD2, TCF4, SGSM3, CYP27B1, SEPTIN2, IL6R, CYBB, TSPO, SLC39A3, FGFR2, VDR, GRIK4, CYP2B6, DNMT3B, ARID3B, SELE, RARB, GABRG2, GRM2, SHANK1, CSMD2, DHDDS,
PTPRC, TMPRSS13, RASA1, KLK3, EHMT1, NPAS1, HBA2, CACNA1C, GSTP1, IL10, HTR5A, FZD3, SP3, RGS9, CALR, PCDH11Y, SLC7A5, ASCC1, PTPN4, EIF2AK1, TRPM2, SLC6A3, NPAS3, TYR, SOD1,
RPS6KA3, SLC52A1, NFKB1, CCHCR1, RGS6, DNMT1, ACHE, TET1, SKAP2, TENM4, LCN1, CSNK1E, HSPA9, CHI3L1, NHS, ASPNAT, CGAS, GH1, ADCY5, WWC1, NPL, POTEM, SEMG1, GRIA2, TRRAP,
ACOT7, CREB3L1, NTS, IGFALS, PI4KA, HRH3, PPP3CC, ST6GALNAC1, LGI1, CNRIP1, HTR2C, GRM8, IL2, CRP, ARID2, NDEL1, CHPT1, TIRAP, NMNAT2, LRPAP1, FES, HTR7, PITRM1, HDAC2, IL17A,
CDH17, B3GAT1, SH2B2, MST1, PYCARD, GLP1R, ASXL1, LMLN, GNA12, REM1, NRP1, APOBEC3C, IGF1R, PICK1, SP8, GRIN2B, KRT7, OPRM1, CD34, AHI1, KCNH6, SV2C, CDT1, CUX1, LMOD2,
SPAST, KCNN3, TXN, MGAT1, NPY1R, NF2, GRM7, TLR9, CSMD1, SHOX2, OXTR, TGFB1, PAK3, PDP1, DRD2, ALG9, IFNG, PCDH19, CCL2, ADIPOQ, SP1, GSTT1, TYMS, DAO, FAAH,
OPRD1, CDK9, SCN11A, COMT, PDSS1, TGFB2, PBRM1, SNX7, DAOA, ACTG1, PPM1K, DNASE1L3, DISC1, ISG20, LINC02210-CRHR1, SERPINA5, SLAMF1, F2RL1, GRIN1, GDF15, KCNH2, NPY, ARHGEF7, RAPGEF5, GADD45B,
SOBP, ME2, MT-ND5, SAFB, PRSS2, PDE10A, RBM12, CD40, PLAT, PPP1R1B, AKT1, UROD, PPT1, HLA-C, MAPK4, PLG, DRD3, SERPINA3, ACE2, MEF2A, VEGFA, BDNF, LRRK2, SLC6A4, TDO2,
TAL1, TP53, BMP1, MTNR1B, FMR1, GRIA1, ABCB1, GRIA3, NRG1, DPYSL2, CXCL8, CHGB, CHRNA7, CHRNA4, MSH3, ACTG2, ADAMTS2, PAK5

Link: https://www.disgenet.org/browser/0/1/0/C0349204
